Gene list: gamma-aminobutyric acid signaling pathway (GO:0007214)
Species: Danio rerio
Database: FishEnrichr library GO Biological Process GeneRIF Predicted zscore
Set type: genes predicted for the term from their co-expression with genes already linked to it

Genes (66):
- kdm1a (lysine demethylase 1a)
- igfbp1a (insulin like growth factor binding protein 1a)
- nr5a2 (nuclear receptor subfamily 5, group A, member 2)
- hamp (hepcidin antimicrobial peptide)
- mtor (mechanistic target of rapamycin kinase)
- cyp1a (cytochrome P450, family 1, subfamily A)
- onecutl (one cut domain, family member, like)
- ihha (Indian hedgehog signaling molecule a)
- mttp (microsomal triglyceride transfer protein)
- met (MET proto-oncogene, receptor tyrosine kinase)
- cisha (cytokine inducible SH2 containing protein a)
- aldh1l1 (aldehyde dehydrogenase 1 family, member L1)
- gpx4a (glutathione peroxidase 4a)
- hnf1ba (HNF1 homeobox Ba)
- dlc (deltaC)
- slco1d1 (solute carrier organic anion transporter family, member 1D1)
- cyp3a65 (cytochrome P450, family 3, subfamily A, polypeptide 65)
- sox6 (SRY-box transcription factor 6)
- fn1b (fibronectin 1b)
- tfa (transferrin-a)
- slc31a1 (solute carrier family 31 member 1)
- tm4sf5 (transmembrane 4 L six family member 5)
- igfbp2a (insulin like growth factor binding protein 2a)
- gcgra (glucagon receptor a)
- angptl3 (angiopoietin like 3)
- aldh7a1 (aldehyde dehydrogenase 7 family, member A1)
- gata6 (GATA binding protein 6)
- leg1.2 (liver-enriched gene 1, tandem duplicate 2)
- hhip (hedgehog interacting protein)
- cldn15lb (claudin 15-like b)
- f10 (coagulation factor X)
- dio1 (iodothyronine deiodinase 1)
- esr2b (estrogen receptor 2b)
- gamt (guanidinoacetate N-methyltransferase)
- gnrh2 (gonadotropin releasing hormone 2)
- apoba (apolipoprotein Ba)
- apoa4b.1 (apolipoprotein A4 b, tandem duplicate 1)
- lrp5 (low density lipoprotein receptor-related protein 5)
- csad (cysteine sulfinic acid decarboxylase)
- pllp (plasmolipin)
- leg1.1 (liver-enriched gene 1, tandem duplicate 1)
- bmp2a (bone morphogenetic protein 2a)
- mgaa (MAX dimerization protein MGA a)
- rbp4 (retinol binding protein 4, plasma)
- cyp27b1 (cytochrome P450 family 27 subfamily B member 1)
- elovl2 (ELOVL fatty acid elongase 2)
- acot13 (acyl-CoA thioesterase 13)
- igf1 (insulin like growth factor 1)
- ezra (ezrin a)
- tfr2 (transferrin receptor 2)
- slc16a7 (solute carrier family 16 member 7)
- lhx4 (LIM homeobox 4)
- cat (catalase)
- agt (angiotensinogen)
- gli2b (GLI family zinc finger 2b)
- slit2 (slit homolog 2 (Drosophila))
- lgr4 (leucine rich repeat containing G protein-coupled receptor 4)
- shbg (sex hormone-binding globulin)
- sod1 (superoxide dismutase 1, soluble)
- foxa2 (forkhead box A2)
- asah2 (N-acylsphingosine amidohydrolase 2)
- bsx (brain specific homeobox)
- sdc2 (syndecan 2)
- cxadr (CXADR cell adhesion molecule)
- myo1b (myosin IB)
- hsd17b4 (hydroxysteroid 17-beta dehydrogenase 4)
